GO term: CCR4-NOT core complex
Species: Arabidopsis thaliana
Database: Gene Ontology annotations
Description: The core of the CCR4-NOT complex. In Saccharomyces the CCR4-NOT core complex comprises Ccr4p, Caf1p, Caf40p, Caf130p, Not1p, Not2p, Not3p, Not4p, and Not5p.
Identifier: GO:0030015
Parent terms: is a intracellular protein-containing complex; part of CCR4-NOT complex
Aspect: cellular component
Evidence codes: IBA biological aspect of ancestor; IEA electronic annotation

Genes annotated directly (4):
- AT1G02080 (transcription regulator): part of, IEA
- AT1G07705 (NOT2 / NOT3 / NOT5 family): part of, IEA; IBA
- AT5G18230 (transcription regulator NOT2/NOT3/NOT5 family protein): part of, IEA
- VIP2 (VIRE2 interacting protein 2): part of, IEA; IBA

Genes annotated directly: part of, IBA (12):
AT1G06450, AT1G15920, AT1G27820, AT1G27890, AT1G61470, AT1G80780, AT2G32070, AT3G44240, AT5G10960, AT5G12980, CAF1a, CAF1b
